PC3 PROSTATE
Homo sapiens, Enrichr library Cancer Cell Line Encyclopedia

Set type: genes highly expressed in a cancer cell line relative to other lines
Resource: https://portals.broadinstitute.org/ccle/home

Genes (83):
- ADAM15 (ADAM metallopeptidase domain 15)
- ADK (adenosine kinase)
- ADO (2-aminoethanethiol dioxygenase)
- ANXA7 (annexin A7)
- AP3M1 (adaptor related protein complex 3 subunit mu 1)
- ATG16L1 (autophagy related 16 like 1)
- BPIFA3 (BPI fold containing family A member 3)
- C5orf46 (chromosome 5 open reading frame 46)
- CALB1 (calbindin 1)
- CAMK2G (calcium/calmodulin dependent protein kinase II gamma)
- CASP14 (caspase 14)
- CGRRF1 (cell growth regulator with ring finger domain 1)
- CHCHD1 (coiled-coil-helix-coiled-coil-helix domain containing 1)
- COL13A1 (collagen type XIII alpha 1 chain)
- CPTP (ceramide-1-phosphate transfer protein)
- CXCL6 (C-X-C motif chemokine ligand 6)
- DNAH7 (dynein axonemal heavy chain 7)
- DVL1 (dishevelled segment polarity protein 1)
- ECD (ecdysoneless cell cycle regulator)
- ERICH5 (glutamate rich 5)
- EVI5L (ecotropic viral integration site 5 like)
- EXD2 (exonuclease 3'-5' domain containing 2)
- FZD8 (frizzled class receptor 8)
- GBX2 (gastrulation brain homeobox 2)
- GJD4 (gap junction protein delta 4)
- GKN2 (gastrokine 2)
- GPR153 (G protein-coupled receptor 153)
- GPR17 (G protein-coupled receptor 17)
- GPR4 (G protein-coupled receptor 4)
- GRPR (gastrin releasing peptide receptor)
- HAO1 (hydroxyacid oxidase 1)
- HOXB1 (homeobox B1)
- HOXB13 (homeobox B13)
- ICMT (isoprenylcysteine carboxyl methyltransferase)
- IL17RC (interleukin 17 receptor C)
- KCNIP3 (potassium voltage-gated channel interacting protein 3)
- KCNMA1 (potassium calcium-activated channel subfamily M alpha 1)
- KLHL20 (kelch like family member 20)
- KRT81 (keratin 81)
- LOC100287616
- LOC100505474
- LOC100507300
- LOC219347
- METTL13 (methyltransferase 13, eEF1A N-terminus and K55)
- MUC5B (mucin 5B, oligomeric mucus/gel-forming)
- NGEF (neuronal guanine nucleotide exchange factor)
- NOX5 (NADPH oxidase 5)
- NRBF2 (nuclear receptor binding factor 2)
- PGM5 (phosphoglucomutase 5)
- PI3 (peptidase inhibitor 3)
- PKP1 (plakophilin 1)
- PLCD4 (phospholipase C delta 4)
- PLCXD3 (phosphatidylinositol specific phospholipase C X domain containing 3)
- PLEKHG5 (pleckstrin homology and RhoGEF domain containing G5)
- PLPPR5 (phospholipid phosphatase related 5)
- PNPLA6 (patatin like domain 6, lysophospholipase)
- POLR3A (RNA polymerase III subunit A)
- PRAC1 (PRAC1 small nuclear protein)
- PRAC2 (PRAC2 small nuclear protein)
- PSEN1 (presenilin 1)
- PTGFR (prostaglandin F receptor)
- RAX (retina and anterior neural fold homeobox)
- RHPN1 (rhophilin Rho GTPase binding protein 1)
- SEC24C (SEC24 homolog C, COPII component)
- SECTM1 (secreted and transmembrane 1)
- SERPINB7 (serpin family B member 7)
- SIM2 (SIM bHLH transcription factor 2)
- SLAMF9 (SLAM family member 9)
- SLC1A6 (solute carrier family 1 member 6)
- SLC25A41 (solute carrier family 25 member 41)
- SLC51A (solute carrier family 51 member A)
- SLC6A11 (solute carrier family 6 member 11)
- SPTSSB (serine palmitoyltransferase small subunit B)
- SYT9 (synaptotagmin 9)
- TFF1 (trefoil factor 1)
- TFF2 (trefoil factor 2)
- TH (tyrosine hydroxylase)
- TMEM254 (transmembrane protein 254)
- TMEM255B (transmembrane protein 255B)
- TNFRSF18 (TNF receptor superfamily member 18)
- TRAV9-2 (T cell receptor alpha variable 9-2)
- ZNF248 (zinc finger protein 248)
- ZNF503-AS2 (ZNF503 antisense RNA 2)
